Organism: Sus scrofa
Source: Gene Ontology annotations
Aspect: molecular function
Evidence codes: IBA biological aspect of ancestor; IEA electronic annotation

Genes annotated directly (1):
- MPL: enables, IBA; IEA

GO term: thrombopoietin receptor activity
Combining with the glycoprotein thrombopoietin and transmitting the signal from one side of the membrane to the other to initiate a change in cell activity.
Identifier: GO:0038164
Parent terms: is a cytokine receptor activity
